Organism: Homo sapiens
Source: Rat Genome Database disease ontology annotations
Evidence codes: EXP inferred from experiment; IAGP association of genotype and phenotype; IDA direct assay; IEP expression pattern; IMP mutant phenotype; ISO sequence orthology; ISS sequence or structural similarity

Genes annotated directly (21):
- ACVRL1 (activin A receptor like type 1): IAGP from ClinVar PMID:16470589
- C3 (complement C3): IEP PMID:6912882
- C5 (complement C5): IEP PMID:6912882
- CD40LG (CD40 ligand): treatment, ISO PMID:11776297
- CFB (complement factor B): IEP PMID:6912882
- CFP (complement factor properdin): IEP PMID:6912882
- F2 (coagulation factor II, thrombin): treatment, IDA PMID:26635073
- F8: EXP from CTD PMID:11918545; IAGP from ClinVar; IAGP from OMIM; 51 more | treatment, IMP PMID:10468616; ISO PMID:31899798
- F9 (coagulation factor IX): EXP from CTD PMID:16051741; IAGP from ClinVar PMID:10094553; IAGP from ClinVar PMID:10373456; 2 more
- FCGR2A (Fc gamma receptor IIa): susceptibility, IAGP PMID:24916518
- HLA-DQA1 (major histocompatibility complex, class II, DQ alpha 1): IAGP PMID:9157572
- HMOX1 (heme oxygenase 1): treatment, IAGP PMID:23716558
- IFNG (interferon gamma): treatment, IAGP PMID:25930091
- IL10 (interleukin 10): treatment, IAGP PMID:20082647
- MTHFR (methylenetetrahydrofolate reductase): severity, IAGP PMID:22411997
- PLAT (plasminogen activator, tissue type): treatment, IDA PMID:1419807
- PWWP3B (PWWP domain containing 3B): IAGP from ClinVar PMID:31690835
- TFPI (tissue factor pathway inhibitor): IMP PMID:24263002; ISO PMID:22355108 | treatment, IDA PMID:24687919
- TGFB1 (transforming growth factor beta 1): treatment, IAGP PMID:25930091
- UBE2NL (ubiquitin conjugating enzyme E2 N like (gene/pseudogene)): IAGP from ClinVar PMID:31690835
- VWF (von Willebrand factor): treatment, ISO PMID:25955153

Shown not to apply (1):
- MTHFR : no association, IAGP PMID:22411997

Further genes annotated to more specific terms (3):
- LMAN1 (lectin, mannose binding 1)
- IFNL4 (interferon lambda 4 (gene/pseudogene))
- MCFD2

Disease: factor VIII deficiency
A hemophilia that has material basis in Factor VIII deficiency, which results in the formation of fibrin deficient clots which makes coagulation much more prolonged.
Identifier: DOID:12134
Synonyms: classic hemophilia; classic hemophilia A; classic hemophilias; congenital factor 8 deficiency; congenital factor VIII deficiency; congenital factor VIII disorder
Parent terms: is a hemophilia; is a X-linked recessive disease; is a hemorrhagic disease; is a Inherited Blood Coagulation Disease; is a Coagulation Protein Disorders
Child terms with annotated genes: autosomal hemophilia A (4); Familial Multiple Coagulation Factor Deficiency I (2); Factor VIII Deficiency, Acquired (1); Factor V and Factor VIII, Combined Deficiency of, 2 (1)
